abnormal actomyosin contractile ring maturation
Schizosaccharomyces pombe, PomBase single-locus phenotype annotations

A cellular process phenotype observed in the vegetative growth phase of the life cycle in which actin contractile ring maturation is abnormal.

Identifier: FYPO:0007127
Synonyms: abnormal actomyosin contractile ring maintenance; abnormal actomyosin contractile ring maturation during vegetative growth; abnormal contractile ring maturation; abnormal mitotic actomyosin contractile ring maintenance; abnormal mitotic actomyosin contractile ring maturation; abnormal mitotic contractile ring maintenance
Parent terms: is a abnormal actin cytoskeleton organization during vegetative growth

Genes whose perturbation gives this phenotype (1):
- rng3 (UCS-domain protein Rng3): rng3-65 (amino_acid_mutation, Not assayed or wild type, microscopy) PMID:10852821
